Relations of Homo sapiens PSMC2 in MSigDB transcription factor motif sets, through Pathway Commons

PSMC2 has its expression controlled by ELK1; ETS1; ETV7.